Organism: Drosophila melanogaster
Source: Gene Ontology annotations
Aspect: molecular function
Evidence codes: IBA biological aspect of ancestor; IEA electronic annotation; ISS sequence or structural similarity

Genes annotated directly (1):
- CG9577 (uncharacterized protein): enables, IEA; ISS; IBA

GO term: delta(3,5)-delta(2,4)-dienoyl-CoA isomerase activity
Catalysis of the reaction: a (3E,5Z)-dienoyl-CoA = a (2E,4E)-(5,6-saturated)-dienoyl-CoA.
Identifier: GO:0051750
Synonyms: delta(3,5),delta(2,4)-dienoyl-coenzyme A isomerase activity; delta3,5-delta2,4-dienoyl-CoA isomerase activity
Parent terms: is a intramolecular oxidoreductase activity, transposing C=C bonds
